microRNA set: hormone transport (GO:0009914)
Species: Homo sapiens
Database: miEAA, GO Annotations indirect mature

microRNAs (11):
- hsa-miR-145-5p
- hsa-miR-335-3p
- hsa-miR-3925-3p
- hsa-miR-4277
- hsa-miR-5195-3p
- hsa-miR-5584-3p
- hsa-miR-6778-3p
- hsa-miR-6791-3p
- hsa-miR-6829-3p
- hsa-miR-6836-3p
- hsa-miR-6882-3p
